Curated Gene Ontology annotations of one organism
Evidence codes: ISS sequence or structural similarity

host cell cytoplasm (cellular component, GO:0030430)
- Q8V294 (Polyprotein P1234): located in, ISS

host cell cytoplasmic vesicle membrane (cellular component, GO:0044162)
- Q8V294: located in, ISS

host cell nucleus (cellular component, GO:0042025)
- Q8V294: located in, ISS

host cell plasma membrane (cellular component, GO:0020002)
- Q8V294: located in, ISS

ATP hydrolysis activity (molecular function, GO:0016887)
- Q8V294: enables, ISS

mRNA 5'-triphosphate monophosphatase activity (molecular function, GO:0140818)
- Q8V294: enables, ISS

poly(A) RNA polymerase activity (molecular function, GO:1990817)
- Q8V294: enables, ISS

ribonucleoside triphosphate phosphatase activity (molecular function, GO:0017111)
- Q8V294: enables, ISS

Organism: Venezuelan equine encephalitis virus
